# LARGE

Organism: Homo sapiens
Source: Harmonizome dataset Pathway Commons Protein-Protein Interactions
Set type: interacting protein
Association: protein-protein associations from low-throughput or high-throughput protein-protein interaction data
Measurement: association by data aggregation

like-glycosyltransferase. This gene, which is one of the largest in the human genome, encodes a member of the N-acetylglucosaminyltransferase gene family. It encodes a glycosyltransferase which participates in glycosylation of alpha-dystroglycan, and may carry out the synthesis of glycoprotein and glycosphingolipid sugar chains. It may also be involved in the addition of a repeated disaccharide unit. Mutations in this gene cause MDC1D, a novel form of congenital muscular dystrophy with severe mental retardation and abnormal glycosylation of alpha-dystroglycan. Alternative splicing of this gene results in two transcript variants that encode the same protein. [provided by RefSeq, Jul 2008] (NCBI Entrez Gene Database, 9215)

Genes (2):
DAG1 B3GNT1

Link: http://www.ncbi.nlm.nih.gov/gene/9215
